Organism: Caenorhabditis elegans
Source: WormEnrichr library GO Cellular Component 2018
Set type: genes annotated to a Gene Ontology cellular component

Genes (10):
- acox-1.1 (Acyl-coenzyme A oxidase acox-1.1)
- C17C3.1 (Acyl-coenzyme A thioesterase 8)
- C17C3.3 (Acyl-coenzyme A thioesterase 8)
- C37H5.13 (Acetyltransferase;Acyl-coenzyme A thioesterase 8;RRM_2 domain-containing protein)
- D2021.4 (Acyl-CoA thioesterase-like C-terminal domain-containing protein;HotDog ACOT-type domain-containing protein)
- F25E2.3 (Acyl-CoA thioesterase II)
- F46F5.5 (Lon proteolytic domain-containing protein)
- lonp-2 (Lon protease homolog 2, peroxisomal)
- R13H4.6 (Lon proteolytic domain-containing protein)
- Y87G2A.2 (Acyl-coenzyme A thioesterase 8)

Gene set: microbody lumen (GO:0031907)
